Organism: Homo sapiens
Source: ChEA3, ARCHS4 co-expression library
Content: the 300 genes whose expression follows the factor's most closely across public RNA-seq samples

Co-expressed genes (300):
TTL, ARHGEF10, FEM1A, CFAP251, VDAC1P8, ARK2C, ZNF493, SLC4A1, CSF2RA, GCM1, FZD5, SLC60A2P1, SALL4, COG8, NABP1, FKBP9P1, NOVA2, SRGAP1, HTATSF1P1, NTNG1, AOX2P, PPARG, TTC17, FOXD2, MFN1,
BPNT1, RANP3, LYPD4, OSBPL6, ZNF578, CICP27, MAS1, MSI1, NUBPL, IBA57, DNAJB5P1, FIS1, PLAG1, RPS3AP17, RPS3AP46, FANCD2, TXN2, GPR35, HS3ST1, STAT2, SCYL3, DPPA4, PDZD7, SYT12, HMGN1P14,
BCRP5, ZNF688, SULT1A1, NUP58, TOGARAM1, RGS16, TPTE2P5, RNF122, MGA, RAB12, RPS6P21, MYO15A, ARSB, GON4L, NOG, KAT6A, SLC25A48, MEMO1, CDKL1, VSIG10, DNM1P47, SLITRK2, ADAM17, USP6NL, SLC30A7,
TRIM38, SCLY, KIF3B, DR1, ASB8, VPREB3, NFIC, DNAJC3, GPLD1, LCLAT1, ADAMTS18, NEDD9, NDUFB5, RIN2, IL1RAPL1, VRK3, LONP2, PTPN14, GSTO2, SCIN, KCNJ2, CNR2, FNDC3B, PCNX2, LPAR4,
TMEM33, EEF1A1P31, AVL9, BACH2, EXOSC6, ICA1, PDGFA, SRGAP2B, HMHB1, KLLN, FAM120A, EMX2, RNF150, CPEB1, MYO10, ATP11B, ELL2, FOXL2, DPP6, LRRC37A, ABL2, RPSAP48, SENP5, STAT6, LPCAT2,
MARCKSL1P2, PLEKHA3, SP100, FNIP1, ITCH, ZNF284, BROX, SLC25A45, RHD, AKAP8, IQGAP1, ALG14, GANC, MSR1, GMFB, CSNK1A1, MTND5P21, SEC22B, HEPACAM, CRB1, PRCP, EDEM3, RC3H1, IRF2BPL, TMED4,
ETV3, LIPH, TBCB, RNF169, ZNG1A, IL13RA1, USF1, TOR1AIP2, TLR4, ADAM10, PAQR5, LRP12, CACYBPP1, LPAR3, PIGM, MARCKSL1, PFN1, SLK, HOXA5, MRPL41, ZNF557, TMPRSS11CP, LRRC69, ATP13A3, AFF4,
RNF144B, EDEM1, TRIB1, MAP3K2, SCRG1, NOCT, ARID5B, NIBAN1, CRIPT, SAMD12, IL6ST, PAFAH1B2, BCL10, NPAP1P6, FAM124A, SLC35E1, CHP1, ITPRIPL2, CADM1, SGK1, SLITRK5, PICALM, FLCN, SAT1, SEL1L,
FBXL17, ZNG1E, CD59, OVGP1, LMAN1, PTEN, PGBD4, CD46, LRRC74B, VPS53, MAST4, CD93, IQGAP3, MS4A7, RANBP2, ACVR2A, PPP1R15B, BIRC6, DENND4A, DHX33, ADAM9, BLOC1S3, ADGRL4, FKBP9, CARMIL1,
FGD4, PTDSS1, RPS15, GNS, NEUROD1, FGF8, BMP2K, RAB11B, VAPA, GNG12, ZNF414, PTGIR, CLEC7A, RHOXF2B, KRTAP5-14P, NAMPT, RREB1, TMED5, ELOCP4, CALM3, NMTRS-TGA3-1, IGHD1-1, IGHD1-14, IGHD1-20, IGHD1-26,
IGHD1-7, IGHD1OR15-1A, IGHD1OR15-1B, IGHD2-21, IGHD4-11, IGHD4-17, IGHD4-23, IGHD4-4, IGHD4OR15-4A, IGHD4OR15-4B, IGHD5-12, IGHD5-18, IGHD5-24, IGHD5-5, IGHD5OR15-5A, IGHD5OR15-5B, IGHD6-13, IGHD6-19, IGHD6-25, IGHD6-6, IGHD7-27, IGHVIII-22-2, TRBD1, TRDD1, TRDD2,
TRDD3, TRIM60P10Y, IGHD3OR15-3A, IGHD3OR15-3B, SCPEP1, TSPY21P, DNASE1, KCTD12, UHMK1, SEMG2, SLC35A5, SPATA17, CDC5L, SRPRB, LIN52, YWHAEP2, IGHD2OR15-2A, IGHD2OR15-2B, PPIL6, GAN, ELOCP13, TSPY16P, LAMP2, TMEM39A, PARD6B

Transcription factor: ATF6 (activating transcription factor 6)
